Fam83d
Mus musculus, miEAA, miRTarBase mature

microRNAs (4):
mmu-miR-19a-3p, mmu-miR-19b-3p, mmu-miR-706, mmu-miR-539-5p
